microRNA set: CHRM3
Species: Homo sapiens
Database: miEAA, miRTarBase mature

microRNAs (53):
hsa-miR-5590-5p hsa-miR-6760-5p hsa-miR-4789-5p hsa-miR-6079 hsa-miR-2467-3p hsa-miR-137-3p hsa-miR-4510 hsa-miR-4659b-5p hsa-miR-6878-5p hsa-miR-5186 hsa-miR-371a-5p hsa-miR-335-5p hsa-miR-5006-3p hsa-miR-3973 hsa-miR-190a-3p hsa-miR-4445-5p hsa-miR-8075 hsa-miR-4776-3p hsa-miR-6130 hsa-miR-4789-3p hsa-miR-5011-5p hsa-miR-372-5p hsa-miR-508-3p hsa-miR-6856-5p hsa-miR-670-5p
hsa-miR-466 hsa-miR-616-5p hsa-miR-6758-5p hsa-miR-6127 hsa-miR-6766-3p hsa-miR-520h hsa-miR-339-5p hsa-miR-5197-3p hsa-miR-4428 hsa-miR-6133 hsa-miR-1277-5p hsa-miR-6873-5p hsa-miR-4755-5p hsa-miR-6129 hsa-miR-148a-5p hsa-miR-4659a-5p hsa-miR-219a-5p hsa-miR-4782-3p hsa-miR-6888-5p hsa-miR-296-3p hsa-miR-4522 hsa-miR-520g-3p hsa-miR-4311 hsa-miR-4643 hsa-miR-4728-3p
hsa-miR-371b-5p hsa-miR-4446-5p hsa-miR-373-5p
